# DNA integrity checkpoint signaling

Organism: Homo sapiens
Source: Harmonizome dataset GO Biological Process Annotations 2025
Set type: biological process
Association: gene-biological process associations from curated gene annotations
Measurement: association by literature curation

Genes (48):
ARTN, ATM, ATRIP, BRIP1, CAMSAP3, CDC45, CDC5L, CDC6, CDT1, CEP63, CHEK1, CHEK2, CLOCK, CLSPN, DNA2, DONSON, DOT1L, DTX3L, E2F1, ERCC6, FBXO6, GNB1L, H2AX, HINFP, HUS1,
HUS1B, INTS7, LYN, MAP3K20, MDC1, PARP9, PRPF19, RAD17, RAD9A, RAD9B, RHNO1, RPA4, RRAD, SERPINA2, SETMAR, STK38, TIMELESS, TIPIN, TIPRL, TOPBP1, TP53BP1, UFL1, USP28

Link: http://amigo.geneontology.org/amigo/term/GO:0031570
